Disease: Klippel-Feil syndrome 2, autosomal recessive
Species: Homo sapiens
Database: GenCC gene-disease validity submissions
Identifier: MONDO:0008958

Genes (1):
- MEOX1 (mesenchyme homeobox 1): moderate (autosomal recessive, Ambry Genetics); strong (autosomal recessive, Labcorp Genetics (formerly Invitae)) PMID:23290072 PMID:24073994; strong (autosomal recessive, G2P); strong (autosomal recessive, PanelApp Australia) PMID:23290072 PMID:24073994
